microRNA set: sperm flagellum
Species: Mus musculus
Database: miEAA, miRPathDB GO Cellular component mature

microRNAs (2):
- mmu-miR-142a-5p
- mmu-miR-186-5p
